Compounds and their targets, Probes & Drugs
Organism: Homo sapiens

PD179583: PPO2 (biochemical pActivity 5.37)
Thiomaltol: PPO2 (biochemical pActivity 5.42); ALOX5 (biochemical pActivity 4.96)
PD182492: PPO2 (biochemical pActivity 5.43)
PD181927: PPO2 (biochemical pActivity 5.43); F3 (cellular pActivity 9.02)
PD180097: PPO2 (biochemical pActivity 5.51)
PD182412: PPO2 (biochemical pActivity 5.53)
PD180099: PPO2 (biochemical pActivity 5.54)
Thiobenzamide: PPO2 (biochemical pActivity 5.55)
CINNAMALDEHYDE THIOSEMICARBAZONE: PPO2 (biochemical pActivity 5.57)
PD178955: PPO2 (biochemical pActivity 5.57)
PD179584: PPO2 (biochemical pActivity 5.58)
PD180048: PPO2 (biochemical pActivity 5.58)
PD177259: PPO2 (biochemical pActivity 5.58); TYR (biochemical pActivity 4.72)
PD182428: PPO2 (biochemical pActivity 5.61)
NSC36984: PPO2 (biochemical pActivity 5.65); TAS2R38 (cellular pActivity 4.75)
PD182601: PPO2 (biochemical pActivity 5.71); TYR (biochemical pActivity 4.57)
Hydroumbellic acid: PPO2 (biochemical pActivity 5.73)
PD174703: PPO2 (biochemical pActivity 5.74)
PD186750: PPO2 (biochemical pActivity 5.78)
PD174699: PPO2 (biochemical pActivity 5.82)
PD180039: PPO2 (biochemical pActivity 5.83)
PD158326: PPO2 (biochemical pActivity 5.84)
Polyhydroxy benzamide derivative 5: PPO2 (biochemical pActivity 5.85)
PD182660: PPO2 (biochemical pActivity 5.88)
SODIUM ZINC DIHYDROLIPOYLHISTIDINATE: PPO2 (biochemical pActivity 5.89)
PD227179: PPO2 (biochemical pActivity 5.91)
Polyhydroxy benzamide derivative 1: PPO2 (biochemical pActivity 5.96)
PD179057: PPO2 (biochemical pActivity 6.0)
PD180096: PPO2 (biochemical pActivity 6.0)
Cyclohexanon-thiosemicarbazon: PPO2 (biochemical pActivity 6.02)
Polyhydroxy benzamide derivative 3: PPO2 (biochemical pActivity 6.05)
Polyhydroxy benzamide derivative 4: PPO2 (biochemical pActivity 6.05)
PD182029: PPO2 (biochemical pActivity 6.05)
PD178757: PPO2 (biochemical pActivity 6.06)
PD178823: PPO2 (biochemical pActivity 6.07)
O-Tolylthiourea: PPO2 (biochemical pActivity 6.08)
PD178758: PPO2 (biochemical pActivity 6.09)
Polyhydroxy benzamide derivative 2: PPO2 (biochemical pActivity 6.1)
PD218340: PPO2 (biochemical pActivity 6.1)
KAZINOL F: PPO2 (biochemical pActivity 6.11)
